Relations of Homo sapiens FAHD1 in curated interaction databases, through Pathway Commons

FAHD1 interacts with AARS2 (BioGRID) [PMID 33961781]; ABAT (BioGRID) [PMID 26344197, 35831314]; ABHD11 (BioGRID) [PMID 33961781]; ACAD10 (BioGRID) [PMID 33961781]; ACSF2 (BioGRID) [PMID 33961781]; ACSF3 (BioGRID) [PMID 33961781]; AK1 (BioGRID) [PMID 31536960]; AK2 (BioGRID) [PMID 31536960]; AK3 (BioGRID) [PMID 31536960]; ALAS1 (BioGRID) [PMID 33961781]; ALDH18A1 (BioGRID) [PMID 33961781]; ALDH4A1 (BioGRID) [PMID 33961781]; ALDH6A1 (BioGRID) [PMID 33961781]; ALDOC (BioGRID) [PMID 26344197]; ANXA1 (BioGRID) [PMID 31536960]; ARL2 (BioGRID) [PMID 33961781]; ATPAF1 (BioGRID) [PMID 33961781]; BCKDHA (BioGRID) [PMID 33961781]; BCKDK (BioGRID) [PMID 33961781]; BNIP2 (IntAct/BioGRID) [PMID 32296183]; BPNT1 (BioGRID) [PMID 26344197]; BRD3 (BioGRID) [PMID 30554943]; CAB39 (BioGRID) [PMID 26344197]; CAT (BioGRID) [PMID 26344197]; CDK5RAP1 (BioGRID) [PMID 33961781].
FAHD1 interacts with CFL1 (BioGRID) [PMID 26344197]; CHDH (BioGRID) [PMID 33961781]; CLPX (BioGRID) [PMID 33961781]; CLUH (IntAct/BioGRID) [PMID 26186194, 28514442, 33961781]; COA4 (BioGRID) [PMID 31536960]; COASY (BioGRID) [PMID 33961781]; COL10A1 (BioGRID) [PMID 33961781]; COQ6 (BioGRID) [PMID 33961781]; COQ8B (BioGRID) [PMID 33961781]; CPS1 (BioGRID) [PMID 33961781]; CPT2 (IntAct/BioGRID) [PMID 26186194, 28514442, 33961781]; CYP24A1 (BioGRID) [PMID 33961781]; D2HGDH (BioGRID) [PMID 33961781]; DARS2 (BioGRID) [PMID 33961781]; DAZAP1 (BioGRID) [PMID 26344197]; DBT (BioGRID) [PMID 33961781]; DGLUCY (BioGRID) [PMID 33961781]; DHRS4 (BioGRID) [PMID 33961781]; DHTKD1 (IntAct/BioGRID) [PMID 26186194, 28514442]; EARS2 (BioGRID) [PMID 33961781]; ERAL1 (BioGRID) [PMID 33961781]; EXD2 (BioGRID) [PMID 33961781]; EXOSC4 (BIND/IntAct/BioGRID) [PMID 15231747]; FARS2 (BioGRID) [PMID 33961781]; FASTKD2 (BioGRID) [PMID 33961781].
FAHD1 interacts with FASTKD5 (BioGRID) [PMID 33961781]; FECH (BioGRID) [PMID 33961781]; FPGS (BioGRID) [PMID 33961781]; FSD1 (IntAct/BioGRID) [PMID 26186194, 28514442]; GADD45GIP1 (BioGRID) [PMID 33961781]; GATB (BioGRID) [PMID 33961781]; GDA (BioGRID) [PMID 26344197]; GFM2 (BioGRID) [PMID 33961781]; GIMAP8 (BioGRID) [PMID 31536960]; GLS (BioGRID) [PMID 33961781]; GOT1 (BioGRID) [PMID 26344197]; GTPBP10 (BioGRID) [PMID 33961781]; GUF1 (BioGRID) [PMID 33961781]; GUK1 (BioGRID) [PMID 33961781]; GUSB (BioGRID) [PMID 26344197]; HARS2 (BioGRID) [PMID 33961781]; HDHD5 (BioGRID) [PMID 33961781]; HSCB (IntAct/BioGRID) [PMID 28380382]; HSPB1 (IntAct) [PMID 32814053]; HSPD1 (BioGRID) [PMID 33961781]; IDH2 (BioGRID) [PMID 31536960]; IDH3G (BioGRID) [PMID 33961781]; INHA (BioGRID) [PMID 33961781]; ISOC2 (BioGRID) [PMID 31536960]; IVD (BioGRID) [PMID 33961781].
FAHD1 interacts with JUN (IntAct) [PMID 25609649]; LARS2 (BioGRID) [PMID 33961781]; LDHA (BioGRID) [PMID 26344197]; LDHB (BioGRID) [PMID 26344197]; MACROD1 (BioGRID) [PMID 33961781]; MDH2 (BioGRID) [PMID 31536960]; MEMO1 (BioGRID) [PMID 35831314]; METTL15 (BioGRID) [PMID 33961781]; METTL17 (BioGRID) [PMID 33961781]; MGME1 (BioGRID) [PMID 33961781]; MIPEP (BioGRID) [PMID 33961781]; MME (IntAct/BioGRID) [PMID 17342744]; MMUT (BioGRID) [PMID 33961781]; MRM2 (BioGRID) [PMID 33961781]; MRPL13 (BioGRID) [PMID 33961781]; MRPL15 (BioGRID) [PMID 33961781]; MRPL16 (BioGRID) [PMID 33961781]; MRPL18 (BioGRID) [PMID 33961781]; MRPL2 (BioGRID) [PMID 33961781]; MRPL20 (BioGRID) [PMID 33961781]; MRPL24 (BioGRID) [PMID 33961781]; MRPL27 (BioGRID) [PMID 33961781]; MRPL28 (BioGRID) [PMID 33961781]; MRPL3 (BioGRID) [PMID 33961781]; MRPL35 (BioGRID) [PMID 33961781].
FAHD1 interacts with MRPL40 (BioGRID) [PMID 33961781]; MRPL41 (BioGRID) [PMID 33961781]; MRPL42 (BioGRID) [PMID 33961781]; MRPL45 (BioGRID) [PMID 33961781]; MRPL46 (BioGRID) [PMID 33961781]; MRPL47 (BioGRID) [PMID 33961781]; MRPL48 (BioGRID) [PMID 33961781]; MRPL55 (BioGRID) [PMID 33961781]; MRPL57 (BioGRID) [PMID 33961781]; MRPL58 (BioGRID) [PMID 33961781]; MRPL9 (BioGRID) [PMID 33961781]; MRPS18A (BioGRID) [PMID 33961781]; MRPS30 (BioGRID) [PMID 33961781]; MRPS5 (BioGRID) [PMID 33961781]; MTERF3 (BioGRID) [PMID 33961781]; MTG2 (BioGRID) [PMID 33961781]; MTHFD1L (BioGRID) [PMID 33961781]; MTIF2 (BioGRID) [PMID 33961781]; MTO1 (BioGRID) [PMID 33961781]; MTPAP (BioGRID) [PMID 33961781]; NANS (BioGRID) [PMID 26344197]; NARS2 (BioGRID) [PMID 33961781]; NDUFA10 (BioGRID) [PMID 33961781]; NDUFA2 (BioGRID) [PMID 33961781]; NDUFA6 (BioGRID) [PMID 33961781].
FAHD1 interacts with NDUFAF1 (BioGRID) [PMID 33961781]; NDUFAF4 (BioGRID) [PMID 33961781]; NDUFB9 (BioGRID) [PMID 33961781]; NDUFS6 (IntAct/BioGRID) [PMID 28514442, 33961781]; NEFL (IntAct) [PMID 32814053]; NSUN4 (BioGRID) [PMID 33961781]; NUDT9 (BioGRID) [PMID 33961781]; OR10H3 (IntAct/BioGRID) [PMID 26186194, 28514442]; PAXIP1 (BioGRID) [PMID 22990118]; PC (BioGRID) [PMID 33961781]; PCBP1 (BioGRID) [PMID 26344197]; PCCA (BioGRID) [PMID 33961781]; PIR (BioGRID) [PMID 26344197]; PLEKHA4 (BioGRID) [PMID 31091453]; PLPBP (BioGRID) [PMID 33961781]; PLPP1 (BioGRID) [PMID 21988832]; PNPT1 (IntAct/BioGRID) [PMID 26186194, 28514442, 33961781]; POLG (BioGRID) [PMID 33961781]; POLRMT (BioGRID) [PMID 33961781]; PREPL (BioGRID) [PMID 33961781]; PRORP (BioGRID) [PMID 33961781]; PRPS1 (IntAct) [PMID 32814053]; PTCD1 (BioGRID) [PMID 33961781]; PTRHD1 (BioGRID) [PMID 31536960, 33961781]; PUS1 (BioGRID) [PMID 33961781].
FAHD1 interacts with QRSL1 (BioGRID) [PMID 33961781]; RNF11 (IntAct) [PMID 32814053]; RSAD1 (BioGRID) [PMID 33961781]; SARDH (BioGRID) [PMID 33961781]; SDR39U1 (BioGRID) [PMID 33961781]; SELENOO (BioGRID) [PMID 33961781]; SERBP1 (BioGRID) [PMID 33961781]; SORD (BioGRID) [PMID 26344197]; SPRTN (BioGRID) [PMID 33567341]; SUMF2 (BioGRID) [PMID 31536960]; TARS2 (BioGRID) [PMID 33961781]; TBRG4 (BioGRID) [PMID 33961781]; TENT5C (BioGRID) [PMID 32963011]; THNSL1 (BioGRID) [PMID 33961781]; TMLHE (BioGRID) [PMID 33961781]; TRIM67 (BioGRID) [PMID 36215168]; TRIT1 (BioGRID) [PMID 33961781]; TRMT5 (BioGRID) [PMID 33961781]; TRUB2 (BioGRID) [PMID 33961781]; TSFM (BioGRID) [PMID 33961781]; TXN2 (BioGRID) [PMID 31536960]; UBR3 (IntAct/BioGRID) [PMID 26186194, 28514442, 33961781]; VWA8 (BioGRID) [PMID 33961781]; WFS1 (IntAct) [PMID 32814053]; YARS2 (BioGRID) [PMID 33961781].